homoaconitate hydratase activity
Candida tropicalis MYA-3404, Gene Ontology annotations

Catalysis of the reaction: (-)-homoisocitrate = cis-homoaconitate + H2O.

Identifier: GO:0004409
Parent terms: is a hydro-lyase activity
Aspect: molecular function
Evidence codes: IEA electronic annotation

Genes annotated directly (1):
- LYS4 (homoaconitate hydratase): enables, IEA
